Cellulitis
Homo sapiens, Human Phenotype Ontology gene annotations

A bacterial infection and inflammation of the skin und subcutaneous tissues.

Identifier: HP:0100658
Synonyms: Bacterial infection of skin; Skin infection
Parent terms: is a Abnormality of connective tissue

Genes with this phenotype in their diseases (52):
- PIEZO1 (piezo type mechanosensitive ion channel component 1 (Er blood group)): lymphatic malformation 6 (OMIM:616843, 4/10)
- NCF1 (neutrophil cytosolic factor 1): granulomatous disease, chronic, autosomal recessive, cytochrome b-positive, type 1 (OMIM:233700)
- IGHM (immunoglobulin heavy constant mu): Autosomal non-syndromic agammaglobulinemia (ORPHA:33110, occasional)
- STAT3 (signal transducer and activator of transcription 3): Autosomal dominant hyper-IgE syndrome due to STAT3 deficiency (ORPHA:2314, occasional)
- GFI1 (growth factor independent 1 transcriptional repressor): Autosomal dominant severe congenital neutropenia (ORPHA:486, occasional)
- KIF11 (kinesin family member 11): Microcephaly-chorioretinopathy-lymphedema syndrome (ORPHA:2526, occasional)
- CLPB (ClpB family mitochondrial disaggregase): Autosomal dominant severe congenital neutropenia (ORPHA:486, occasional)
- RFX5 (regulatory factor X5): MHC class II deficiency 3 (OMIM:620816, 1/2)
- COPZ1 (coat protein complex I subunit zeta 1): severe congenital neutropenia 12 (OMIM:621439, 1/1)
- VEGFC (vascular endothelial growth factor C): lymphatic malformation 4 (OMIM:615907, 1/7)
- PIK3CD (phosphatidylinositol-4,5-bisphosphate 3-kinase catalytic subunit delta): immunodeficiency 14 (OMIM:615513); Autosomal non-syndromic agammaglobulinemia (ORPHA:33110, occasional)
- GJC2 (gap junction protein gamma 2): GJC2-related late-onset primary lymphedema (ORPHA:568051, occasional); lymphatic malformation 3 (OMIM:613480)
- GATA2 (GATA binding protein 2): deafness-lymphedema-leukemia syndrome (OMIM:614038)
- FLT3LG (fms related receptor tyrosine kinase 3 ligand): immunodeficiency 125 (OMIM:620926, 3/3)
- BLNK (B cell linker): Autosomal non-syndromic agammaglobulinemia (ORPHA:33110, occasional)
- MPEG1 (macrophage expressed 1): immunodeficiency 77 (OMIM:619223, 1/1)
- LMNA (lamin A/C): Familial partial lipodystrophy, Dunnigan type (ORPHA:2348, occasional)
- FOXC2 (forkhead box C2): lymphedema-distichiasis syndrome (OMIM:153400, 2/6)
- SLC35A1 (solute carrier family 35 member A1): SLC35A1-CDG (ORPHA:238459, very frequent)
- TCIRG1 (T cell immune regulator 1, ATPase H+ transporting V0 subunit a3): Autosomal dominant severe congenital neutropenia (ORPHA:486, occasional)
- SPINK5 (serine peptidase inhibitor Kazal type 5): Netherton syndrome (OMIM:256500, 3/3)
- ARPC1B (actin related protein 2/3 complex subunit 1B): platelet abnormalities with eosinophilia and immune-mediated inflammatory disease (OMIM:617718, 1/3)
- PSTPIP1 (proline-serine-threonine phosphatase interacting protein 1): pyogenic arthritis-pyoderma gangrenosum-acne syndrome (OMIM:604416, 1/1)
- CD79B (CD79b molecule): Autosomal non-syndromic agammaglobulinemia (ORPHA:33110, occasional)
- PLCG2 (phospholipase C gamma 2): autoinflammation-PLCG2-associated antibody deficiency-immune dysregulation (OMIM:614878, 2/2)
- IKBKG (inhibitor of nuclear factor kappa B kinase regulatory subunit gamma): ectodermal dysplasia and immunodeficiency 1 (OMIM:300291, 1/1)
- AEBP1 (AE binding protein 1): Ehlers-Danlos syndrome, classic-like, 2 (OMIM:618000, 1/4); Classical-like Ehlers-Danlos syndrome type 2 (ORPHA:536532, occasional)
- IGLL1 (immunoglobulin lambda like polypeptide 1): Autosomal non-syndromic agammaglobulinemia (ORPHA:33110, occasional)
- RAC2 (Rac family small GTPase 2): immunodeficiency 73b with defective neutrophil chemotaxis and lymphopenia (OMIM:618986, 1/3)
- SPI1 (Spi-1 proto-oncogene): Autosomal non-syndromic agammaglobulinemia (ORPHA:33110, occasional)
- LRRC8A (leucine rich repeat containing 8 VRAC subunit A): Autosomal non-syndromic agammaglobulinemia (ORPHA:33110, occasional)
- SRP19 (signal recognition particle 19): Autosomal dominant severe congenital neutropenia (ORPHA:486, occasional)
- CXCR4 (C-X-C motif chemokine receptor 4): WHIM syndrome (ORPHA:51636, very rare)
- BTK (Bruton tyrosine kinase): X-linked agammaglobulinemia (ORPHA:47, frequent)
- CD79A (CD79a molecule): Autosomal non-syndromic agammaglobulinemia (ORPHA:33110, occasional)
- SLC35C1 (solute carrier family 35 member C1): leukocyte adhesion deficiency type II (OMIM:266265)
- SHANK3 (SH3 and multiple ankyrin repeat domains 3): Phelan-McDermid syndrome (OMIM:606232, 10%)
- PIK3CA (phosphatidylinositol-4,5-bisphosphate 3-kinase catalytic subunit alpha): Capillary-lymphatic-venous malformation with segmental distribution (ORPHA:90308, frequent)
- FLT4 (fms related receptor tyrosine kinase 4): lymphatic malformation 1 (OMIM:153100, 14/71); Milroy disease (ORPHA:79452, frequent)
- EPHB4 (EPH receptor B4): Meige disease (ORPHA:90186, frequent)
- COL1A1 (collagen type I alpha 1 chain): Caffey disease (ORPHA:1310, very frequent)
- NCF2 (neutrophil cytosolic factor 2): granulomatous disease, chronic, autosomal recessive, cytochrome b-positive, type 2 (OMIM:233710)
- CYBA (cytochrome b-245 alpha chain): granulomatous disease, chronic, autosomal recessive, cytochrome b-negative (OMIM:233690)
- IL6R (interleukin 6 receptor): hyper-IgE recurrent infection syndrome 5, autosomal recessive (OMIM:618944, 1/2)
- AGGF1 (angiogenic factor with G-patch and FHA domains 1): Capillary-lymphatic-venous malformation with segmental distribution (ORPHA:90308, frequent)
- TNFRSF1A (TNF receptor superfamily member 1A): Tumor necrosis factor receptor 1 associated periodic syndrome (ORPHA:32960, occasional)
- PHEX (phosphate regulating endopeptidase X-linked): X-linked hypophosphatemia (ORPHA:89936, very rare)
- ELANE (elastase, neutrophil expressed): Cyclic neutropenia (ORPHA:2686, occasional); Autosomal dominant severe congenital neutropenia (ORPHA:486, occasional)
- CYBB (cytochrome b-245 beta chain): granulomatous disease, chronic, X-linked (OMIM:306400)
- PIK3R1 (phosphoinositide-3-kinase regulatory subunit 1): Autosomal non-syndromic agammaglobulinemia (ORPHA:33110, occasional)
- IL2RA (interleukin 2 receptor subunit alpha): immunodeficiency due to CD25 deficiency (OMIM:606367, 1/1)
- TCF3 (transcription factor 3): Autosomal non-syndromic agammaglobulinemia (ORPHA:33110, occasional)
